Organism: Homo sapiens
Source: ChEA3, GTEx co-expression library
Content: the 300 genes whose expression follows the factor's most closely across GTEx samples

Co-expressed genes (300):
FA2H, LINC01978, FAM107B, TMTC4, MOG, CNTN2, CARNS1, NKX6-2, GPR37, MAG, CNDP1, TMEM144, UBL3, SLAIN1, GPR62, PRR18, CNP, TMEM235, ERMN, CLDND1, TTYH2, HIP1R, TMEM151A, APLP1, CDK18,
UGT8, KLHL32, LINC01630, PLP1, SEPTIN8, BCAS1, PAQR4, PIP4K2A, HAPLN2, NIPA1, ABCA2, SLC44A1, CERCAM, ANLN, MVB12B, HHIP, TMTC2, MAP7, SYNJ2, FEZ1, TMEM278, SLC5A11, TMEM229A, MOBP, DBNDD2,
SPOCK3, TRIM2, C10orf90, LINC00609, PDE6B, QDPR, CNTNAP4, GAL3ST1, FMNL2, MBP, SEC14L5, PEX5L, NKAIN2, MARCKSL1, FUT8, PLEKHB1, LINC01877, NKX2-2, FAHD2CP, FAM221A, PAPSS1, SHTN1, PAQR6, PACC1, MTURN,
RAPGEF5, SLCO1A2, LINC03122, PLLP, PAQR8, KIF6, GJC2, LINC01608, B3GAT1, CHADL, AGPAT4, DPYSL5, AMER2, NTM-AS1, GPRC5B, ADARB2, LINC01445, LLGL1, TBC1D12, DSCAML1, CA9, CLDN18, RNF220, LGI3, LANCL1,
LINC00639, STMN4, CMTM4, OLIG2, LINC01102, LINC00940, PSRC1, SLC9A4, LINC01299, PKP4, CBLIF, ANXA10, TP53INP2, LINC01792, HIPK2, KCNJ10, ATG4C, ATP4B, ATP4A, KCNE2, PXK, PACS2, CLIP2, LHPP, PGC,
VSIG2, SLC60A1, PRRG1, KCNH8, LINC00320, SOX8, EVI2A, ENOPH1, OPALIN, ST18, CTSE, ZNF536, DYNC1LI2, SLC24A2, OLIG1, C12orf76, NACAD, CYSTM1, FGF1, SIRT2, RHOU, LINC02226, SEMA4D, DENND11, OMG,
SEPTIN4, ASPA, RAB11FIP4, GPM6B, TMC7, SLC48A1, BDNF-AS, MUC5AC, ZNF664, CCKBR, TFF2, LRRC63, GFAP, EDIL3, LIPF, MEGF10, MAP6D1, CLIC6, TMEFF1, MUC6, GOLGA7, VSIG1, LAMP2, PAIP2B, TRIM50,
PCDH9, TNFRSF21, ASPHD1, FAM171A1, LMCD1-AS1, CMTM5, RFLNA, C18orf32, XYLT2, CPB2-AS1, PRTFDC1, CLN8, COLGALT2, TMEM63A, FAM222A, EEIG1, CCP110, MTMR10, QKI, HDAC2-AS2, SLC26A9, TF, ANKRD40, MUC1, PGA4,
ADIPOR2, FRMD5, RFTN2, ADAM28, ZFYVE16, RASSF2, PSCA, LINC01103, ENO4, SMIM11, PAAF1, SPECC1, ATXN7L3B, CDC42EP1, CA2, SEMA3B-AS1, MAP4K4, TUBA1A, TFF1, NIPAL3, CAPN8, TOX3, SEC62, KCNK10, SSTR1,
PGA5, ERBIN, ENPP2, SH3GL3, PHLPP1, FGFR2, PTP4A2, SVIP, ZNF708, PHACTR3, GKN1, TPPP, GDF1, MOB3B, CDK19, ADORA1, ADARB2-AS1, TRIM41, DTNB, LINC00365, ABHD17B, POU3F3, S100B, KIF13B, DOHH,
KLK6, VXN, GRM3, CCKAR, MECOM, LACC1, OR2L2, RNF13, RAB40B, TULP4, GKN2, SGK3, PEA15, PGA3, LINC02072, ANKS1B, ERLN, SCD5, EFCAB14, VWA2, LRRC8D, GMFB, ESRRG, PSG8-AS1, ATP1B1,
ZEB2, TRAM1L1, CAPN9, PRDM16-DT, SLC35A5, ICOSLG, FAM124A, KIAA1958, HOXD1, MID1IP1, NCOA7-AS1, AGAP1, ZDHHC9, PLPPR1, RTKN, PTPRD, CBR1, CA14, FBXW11, ARFGEF3, TYMSOS, LPAR1, SCARB2, ROM1, SH3TC2

Transcription factor: MYRF (myelin regulatory factor)
